aorta stenosis
Mus musculus (genes given as human orthologs), Harmonizome dataset MPO Gene-Phenotype Associations

Link: http://www.informatics.jax.org/searches/Phat.cgi?id=MP:0010463
Set type: phenotype
Association: gene-phenotype associations from phenotyping studies of knockout mice
Measurement: association by various assays depending on phenotype

Genes (9):
CXCR4, DNAI1, GATA4, DLL4, CCM2, GATA5, LOX, EFEMP2, DLL1
